Organism: Canis lupus familiaris
Source: Gene Ontology annotations
Aspect: molecular function
Evidence codes: IBA biological aspect of ancestor; IEA electronic annotation

Genes annotated directly (3):
- CAVIN1 (caveolae associated protein 1): enables, IBA; IEA
- IMP4 (IMP U3 small nucleolar ribonucleoprotein 4): enables, IEA; IBA
- RPF1 (ribosome production factor 1 homolog): enables, IEA; IBA

GO term: rRNA primary transcript binding
Binding to an unprocessed ribosomal RNA transcript.
Identifier: GO:0042134
Synonyms: pre-rRNA binding
Parent terms: is a rRNA binding
